protein kinase inhibitor activity
Aspergillus nidulans FGSC A4, Gene Ontology annotations

Binds to and stops, prevents or reduces the activity of a protein kinase.

Identifier: GO:0004860
Parent terms: is a kinase inhibitor activity; is a protein kinase regulator activity
Child terms with annotated genes: protein serine/threonine kinase inhibitor activity (2)
Aspect: molecular function
Evidence codes: IBA biological aspect of ancestor

Genes annotated directly (2):
- ANIA_03135 (PRKRIP1 family protein): enables, IBA
- ANIA_04471 (putative 60S ribosome biogenesis protein Mak11): enables, IBA

Further genes annotated to more specific terms (2):
- ANIA_00813 (Kelch motif domain protein)
- pkaR
